Cell type: Myeloid cells, Adrenal
Species: Homo sapiens
Database: ScType database
Tissue: Adrenal

Expressed markers (15):
- AC007040.8
- CD14 (CD14 molecule)
- CD163 (CD163 molecule)
- CLEC10A (C-type lectin domain containing 10A)
- CLEC7A (C-type lectin domain containing 7A)
- LILRA1 (leukocyte immunoglobulin like receptor A1)
- LILRA2 (leukocyte immunoglobulin like receptor A2)
- MS4A14 (membrane spanning 4-domains A14)
- MS4A4A (membrane spanning 4-domains A4A)
- MS4A7 (membrane spanning 4-domains A7)
- RN7SL138P (RNA, 7SL, cytoplasmic 138, pseudogene)
- RP11-489O18.1
- RP11-554D14.6
- SIGLEC1 (sialic acid binding Ig like lectin 1)
- VSIG4 (V-set and immunoglobulin domain containing 4)
